Organism: Homo sapiens
Source: Enrichr library Rare Diseases GeneRIF Gene Lists
Set type: genes associated with a disease
Resource: https://www.ncbi.nlm.nih.gov/gene/about-generif

Genes (91):
- GSTA1 (glutathione S-transferase alpha 1)
- ATXN10 (ataxin 10)
- ATXN8 (ataxin 8)
- ATP6V0C (ATPase H+ transporting V0 subunit c)
- DCP1A (decapping mRNA 1A)
- PRKCD (protein kinase C delta)
- EPM2AIP1 (EPM2A interacting protein 1)
- OPTN (optineurin)
- SQSTM1 (sequestosome 1)
- FOLR1 (folate receptor alpha)
- AGL (amylo-alpha-1,6-glucosidase and 4-alpha-glucanotransferase)
- GSTM1 (glutathione S-transferase mu 1)
- EPM2A (EPM2A glucan phosphatase, laforin)
- GBA2 (glucosylceramidase beta 2)
- COL6A2 (collagen type VI alpha 2 chain)
- ITPR1 (inositol 1,4,5-trisphosphate receptor type 1)
- NHLRC1 (NHL repeat containing E3 ubiquitin protein ligase 1)
- ATXN8OS (ATXN8 opposite strand lncRNA)
- BEAN1 (brain expressed associated with NEDD4 1)
- CLN8 (CLN8 transmembrane ER and ERGIC protein)
- TRMU (tRNA mitochondrial 2-thiouridylase)
- CACNA1A (calcium voltage-gated channel subunit alpha1 A)
- MAP1LC3A (microtubule associated protein 1 light chain 3 alpha)
- ATXN7 (ataxin 7)
- PYGB (glycogen phosphorylase B)
- UBD (ubiquitin like modifier D)
- SNCA (synuclein alpha)
- GBA1 (glucosylceramidase beta 1)
- PRICKLE1 (prickle planar cell polarity protein 1)
- POLG (DNA polymerase gamma, catalytic subunit)
- KCNC1 (potassium voltage-gated channel subfamily C member 1)
- TRIM32 (tripartite motif containing 32)
- ATXN3 (ataxin 3)
- CA8 (carbonic anhydrase 8 (inactive))
- FMR1 (fragile X messenger ribonucleoprotein 1)
- CTSB (cathepsin B)
- PPP1R3D (protein phosphatase 1 regulatory subunit 3D)
- KCTD7 (potassium channel tetramerization domain containing 7)
- CTSS (cathepsin S)
- KDM1A (lysine demethylase 1A)
- HIPK2 (homeodomain interacting protein kinase 2)
- GSTP1 (glutathione S-transferase pi 1)
- SCA18 (spinocerebellar ataxia 18 (sensory with neurogenic muscular atrophy))
- KCND3 (potassium voltage-gated channel subfamily D member 3)
- TXN (thioredoxin)
- CLN6 (CLN6 transmembrane ER protein)
- TTBK2 (tau tubulin kinase 2)
- NBR1 (NBR1 autophagy cargo receptor)
- SERPINI1 (serpin family I member 1)
- CARS2 (cysteinyl-tRNA synthetase 2, mitochondrial)
- DVL2 (dishevelled segment polarity protein 2)
- ARX (aristaless related homeobox)
- LMNB2 (lamin B2)
- MT-ND6 (mitochondrially encoded NADH dehydrogenase 6)
- PRKAB1 (protein kinase AMP-activated non-catalytic subunit beta 1)
- PRKCG (protein kinase C gamma)
- GOSR2 (golgi SNAP receptor complex member 2)
- KIF5A (kinesin family member 5A)
- ASAH1 (N-acylsphingosine amidohydrolase 1)
- SCARB2 (scavenger receptor class B member 2)
- MMP1 (matrix metallopeptidase 1)
- TMEM240 (transmembrane protein 240)
- DMPK (DM1 protein kinase)
- NR2E3 (nuclear receptor subfamily 2 group E member 3)
- GPR37L1 (G protein-coupled receptor 37 like 1)
- TBP (TATA-box binding protein)
- AR (androgen receptor)
- TP53 (tumor protein p53)
- MT-CO2 (mitochondrially encoded cytochrome c oxidase II)
- MT-TL1 (mitochondrially encoded tRNA leucine 1 (UUA/G))
- MT-TK (mitochondrially encoded tRNA lysine)
- PPP2R2B (protein phosphatase 2 regulatory subunit Bbeta)
- PRKAB2 (protein kinase AMP-activated non-catalytic subunit beta 2)
- PLEKHG4 (pleckstrin homology and RhoGEF domain containing G4)
- KCNC3 (potassium voltage-gated channel subfamily C member 3)
- CSTB (cystatin B)
- FGF14 (fibroblast growth factor 14)
- GPR26 (G protein-coupled receptor 26)
- ATXN1 (ataxin 1)
- JPH3 (junctophilin 3)
- NFU1 (NFU1 iron-sulfur cluster scaffold)
- STUB1 (STIP1 homology and U-box containing protein 1)
- HTT (huntingtin)
- SPTBN2 (spectrin beta, non-erythrocytic 2)
- NNAT (neuronatin)
- PPP1R3C (protein phosphatase 1 regulatory subunit 3C)
- GSTT1 (glutathione S-transferase theta 1)
- ATN1 (atrophin 1)
- HSPB1 (heat shock protein family B (small) member 1)
- ATXN2 (ataxin 2)
- COQ5 (coenzyme Q5, methyltransferase)

Gene set: Dentatorubral pallidoluysian atrophy
